Organism: Rattus norvegicus
Source: Alliance of Genome Resources disease annotations
Evidence codes: IEA electronic annotation

Associated genes (4):
- Nqo2 (N-ribosyldihydronicotinamide:quinone dehydrogenase 2): implicated via orthology, IEA based on NQO2 (Hsa)
- Il1b (interleukin 1 beta): implicated via orthology, IEA based on IL1B (Hsa)
- RT1-Bb (RT1 class II, locus Bb): implicated via orthology, IEA based on HLA-DQB1 (Hsa)
- RT1-B (RT1 class II, locus B): implicated via orthology, IEA based on HLA-DQB1 (Hsa)

Further genes annotated to more specific terms (66):
Abcb1a, Abcb1b, Abcc2, Ace, Ap3b1, C5, C5ar1, Ccl12, Ccl2, Clpb, Copz1, Csf2, Csf3, Csf3r, Cxcr2, Cxcr4, Cyp2c12, Cyp2c13, Cyp2c6, Cyp2c66, Cyp2c7, Cyp2c79, Cyp3a2, Cyp3a23-3a1, Cyp3a9,
Dbf4, Dpyd, Elane, Ercc1, Ercc2, Ercc6, Fcgr2a, Fcgr2al1, Fcgr3a, G6pc3, Gata1, Gfi1, Gstp1, Gstt1, Hax1, Hyou1, Il1a, Itgam, Itpa, Jagn1, Mbl2, Mdm2, Mki67, Nudt15, Pold1,
Ptafr, Sec61a1, Slco1b2, Sod2, Srp54a, Srp68, Stat2, Stat3, Tert, Tnf, Tp53, Ugt1a1, Usb1, Vps45, Was, Wdr1

Disease: agranulocytosis
A leukopenia that is characterized by a severe lack of of granulocytes with a drop in granulocyte concentration below 200 cells/mm³ of blood.
Identifier: DOID:12987
Synonyms: agranulocytoses; granulocytopenia; granulocytopenic disorder; granulopenia
Parent terms: is a leukopenia
Child terms with annotated genes: immunodeficiency 59 (1); neutropenia (67)
